Delta cells
Homo sapiens, PanglaoDB

Organ: Pancreas
Germ layer: Endoderm

Canonical markers (34):
IAPP, LEPR, EDN3, POU3F1, RESP18, FRZB, RBP4, FFAR4, PRG4, GABRB3, LCORL, GPC5-AS1, PCSK9, PAX4, FXYD2, BCHE, PDX1, GABRG2, NPTX2, EHF, SST, UNC5B, KCNK16, SCGN, ETV1,
GHSR, MS4A8, ISL1, BAIAP3, HHEX, UCP2, PCSK1, CASR, BHLHE41
